# type III intermediate filament

Organism: Dictyostelium discoideum
Source: Gene Ontology annotations
Aspect: cellular component
Evidence codes: IBA biological aspect of ancestor

A type of intermediate filament, typically made up of one or more of the proteins vimentin, desmin, glial fibrillary acidic protein (GFAP), and peripherin. Unlike the keratins, the type III proteins can form both homo- and heteropolymeric IF filaments.

Genes annotated directly (1):
- zipA (zipper-like domain-containing protein): is active in, IBA

Identifier: GO:0045098
Parent terms: is a intermediate filament
